Set: HIV-1 infection
Species: Homo sapiens
Database: Enrichr library DisGeNET
Set type: genes associated with a disease
Resource: https://www.disgenet.org

Genes (82):
LY6E, MICB, TNF, NELFE, DISC1FP1, SAMHD1, PSORS1C3, C6orf15, RNF39, ABHD16A, LRIG1, MIR126, TRIM31-AS1, ITIH4, LINC00243, DDR1, UGT1A7, TRIM31, CCR5, UGT1A4, CDSN, DDX39B, HDAC9, LST1, MUC21,
GRM8, UGT1A6, OXTR, HCG18, FBN3, SLC35F4, C2, NOTCH4, UGT1A10, CXCL12, MICA, GRM5, BECN1, TRIM26, UGT1A9, AIF1, SUN2, SDK2, HCG21, TLR2, TSBP1, HCG22, POLR1HASP, LTB, TNXB,
HLA-DOB, HLA-B, PRRC2A, SKIC2, MUC22, HCG17, LINC00299, FRMPD1, TANK, UGT1A3, NBEA, TPO, HLA-C, UGT1A8, ATP6V1G2-DDX39B, CCHCR1, ATN1, LINC02571, UGT1A1, HCP5, HCG20, PSORS1C1, UGT1A5, PTPRB, SH3RF3,
POLB, GPSM3, IL2RA, TAP2, RYR3, ATF6B, CXCR4
